Gene list: HP_STUTTERING
Species: Homo sapiens
Database: MSigDB 2026.2.Hs, Human Phenotype Ontology
Description: Stuttering. Disruptions in the production of speech sounds, with involuntary repetitions of words or parts of words, prolongations of speech sounds, or complete blockage of speech production for several seconds. []
Exact source: HP:0025268

Members (25):
MT-TQ MT-TL1 MT-TS1 MAPT MT-CO3 MT-CO1 MT-TS2 NEXMIF NSD1 MT-CO2 MT-TH LAS1L SCYL1 MT-ND6 TDO2 CHD3 AP4E1 MT-ND5 MT-TW UBAP2L RRP12 HEXB MT-TF MT-ND1 MT-ND4
